Gene list: abnormal neural crest cell morphology
Species: Mus musculus (genes given as human orthologs)
Database: Harmonizome dataset MPO Gene-Phenotype Associations
Description: any structural anomaly of the transient and highly migratory group of cells that delaminate in early embryonic development from the dorsal neural tube and give rise to a variety of differentiated cell types, including (1) the neurons and glial cells of the sensory, sympathetic, and parasympathetic nervous systems, (2) the epinephrine-producing (medulla) cells of the adrenal gland, (3) the pigment-containing cells of the epidermis, and (4) many of the skeletal and connective tissue components of the head (Mammalian Phenotype Ontology, MP_0009845)
Link: http://www.informatics.jax.org/searches/Phat.cgi?id=MP:0009845
Set type: phenotype
Association: gene-phenotype associations from phenotyping studies of knockout mice
Measurement: association by various assays depending on phenotype

Genes (24):
- ADAMTS20 (ADAM metallopeptidase with thrombospondin type 1 motif 20)
- CITED2 (Cbp/p300 interacting transactivator with ED-rich tail 2)
- EDN3 (endothelin 3)
- EFNB2 (ephrin B2)
- FGFR1 (fibroblast growth factor receptor 1)
- GBX2 (gastrulation brain homeobox 2)
- GLI3 (GLI family zinc finger 3)
- HHAT (hedgehog acyltransferase)
- KIT (KIT proto-oncogene, receptor tyrosine kinase)
- KITLG (KIT ligand)
- LTBP1 (latent transforming growth factor beta binding protein 1)
- MRTFB (myocardin related transcription factor B)
- NF1 (neurofibromin 1)
- PDGFRA (platelet derived growth factor receptor alpha)
- PHOX2B (paired like homeobox 2B)
- PTK7 (protein tyrosine kinase 7 (inactive))
- RET (ret proto-oncogene)
- RPS7 (ribosomal protein S7)
- RTEL1 (regulator of telomere elongation helicase 1)
- SIX1 (SIX homeobox 1)
- SOX10 (SRY-box transcription factor 10)
- TCOF1 (treacle ribosome biogenesis factor 1)
- ZEB2 (zinc finger E-box binding homeobox 2)
- ZIC2 (Zic family zinc finger 2)
